GO term: hyaluronan catabolic process
Species: Mus musculus
Database: Gene Ontology annotations
Description: The chemical reactions and pathways resulting in the breakdown of hyaluronan, the naturally occurring anionic form of hyaluronic acid. Hyaluronan is a type of non-sulfated glycosaminoglycan composed of the repeating disaccharide unit beta(1,4)-D-glucuronic acid-beta(1,3)-N-acetyl-D-glucosamine.
Identifier: GO:0030214
Synonyms: hyaluronan breakdown; hyaluronan catabolism; hyaluronan degradation
Parent terms: is a glycosaminoglycan catabolic process; is a hyaluronan metabolic process
Aspect: biological process
Evidence codes: IBA biological aspect of ancestor; IDA direct assay; IEA electronic annotation; IMP mutant phenotype; ISO sequence orthology; ISS sequence or structural similarity

Genes annotated directly (18):
- Hyal4 (hyaluronoglucosaminidase 4): involved in, IBA
- Fgf2 (fibroblast growth factor 2): involved in, IEA; ISO
- Hyal5 (hyaluronoglucosaminidase 5): involved in, IBA
- Slc9a1 (solute carrier family 9 (sodium/hydrogen exchanger), member 1): involved in, IEA; ISO PMID:15090545
- Hyal1 (hyaluronoglucosaminidase 1): involved in, IMP PMID:22451654; IMP PMID:26887442; ISS; IBA; 2 more
- Stab2 (stabilin 2): involved in, IMP PMID:22371575
- Hexb (hexosaminidase B): involved in, IMP PMID:22451654; IEA
- Hexa (hexosaminidase A): involved in, IMP PMID:22451654; IEA
- Hyal3 (hyaluronoglucosaminidase 3): involved in, IDA PMID:20586096; IEA; IBA; ISO
- Hyal2 (hyaluronoglucosaminidase 2): involved in, IMP PMID:23172227; IMP PMID:26887442; ISS; IBA; 3 more
- Spam1 (sperm adhesion molecule 1): involved in, IBA
- Cemip2 (cell migration inducing hyaluronidase 2): involved in, IMP PMID:34624311
- Cd44 (CD44 antigen): involved in, IDA PMID:26528478; IMP PMID:26528478; ISO; ISO PMID:15090545; 1 more
- Hmmr (hyaluronan mediated motility receptor (RHAMM)): involved in, IDA PMID:26528478; IMP PMID:26528478
- Tgfb1 (transforming growth factor, beta 1): involved in, ISS; IEA; ISO
- Gusb (glucuronidase, beta): involved in, IMP PMID:20385825; IBA; IEA; ISO PMID:6459778; 1 more
- Lyve1 (lymphatic vessel endothelial hyaluronan receptor 1): involved in, IDA PMID:11278811
- Cemip (cell migration inducing protein, hyaluronan binding): involved in, IDA PMID:24251095; ISS; IEA; ISO
